# pancreas (part 2 of 3)

Organism: Homo sapiens
Source: Harmonizome dataset HPA Tissue Gene Expression Profiles
Set type: tissue
Association: gene-tissue associations by differential expression of gene across tissues
Measurement: gene expression by RNA-seq

A large lobulated gland of vertebrates that secretes digestive enzymes and the hormones insulin and glucagon. (BRENDA Tissue and Enzyme Source Ontology, BTO_0000988)

Low expression, continued:
IDH3A NDE1 ZCCHC8 MRPL14 SMG1 FDPS POLR2M NDUFA10 SMG7 CHCHD2 CSNK2A1 NDUFAF3 LRRC40 IFI27 SNRPA SPG11 PPFIA4 DCUN1D4 CDK1 ERAP1 CHD8 NASP ATG10 TYK2 INTS4
CCDC43 INIP FKBP15 PHF5A NOAZFP LDHA COMMD7 ADRB2 MRPL49 HECA AMBRA1 TAF5L DDX46 DIDO1 CNOT10 GALK2 MVB12B MRFAP1 SRSF11 ATG5 SNRPC EXO5 SMG6 DGKH ZNFX1
H4C12 NODAL KCNK7 POC1B-GALNT4 RUFY4 KMO MSH4 FXYD7 KRTAP5-9 CA1 HEATR4 MTFMT MIA DLEU7 MEGF10 RAB41 CCL23 H3C10 CD19 KLRC2 DYRK1A PVALB GJA9 DCDC2B DHH
HSPB2-C11orf52 NCR3 PIK3C3 GALNT9 INSL3 SP110 CALM2 WNT10A SIGLEC15 ABCC11 HHIPL2 RHNO1 GTF2A1L GNG3 ZNF157 ALPK2 SPINK2 AP2S1 RAET1E DEPDC1B HEPN1 DEPDC5 SERTAD2 DPH3 POU2F2
SLC25A19 TFRC GPR21 WHAMM LYAR CLVS1 HCAR1 CXorf65 ADD1 MSN SF1 GNPDA1 ADRA1A COX14 ST7L GZMA LAMTOR1 ENPP6 SNW1 RALB CMKLR2 CASP5 TUBGCP4 AHNAK TTBK2
CNBP UBAP1L DIRC3 FAM78A CHMP5 BMI1 GMPR2 ODAD2 VPS13B SLC67A1-AS NRBP1 TBC1D7 APBA3 THOC3 LYSMD3 CPSF2 MFSD2B RECQL4 TAF1A UBE2C MEF2B INPP5D SCARF1 DDHD1 SDHA
SFXN5 KCTD7 TOR1AIP1 TLN1 IFT74 MGLL KHDRBS2 ATP6V0D1 C14orf39 NDUFAF4 EXOC1 AGMO CCDC90B LSMEM2 DQX1 KCTD9 RAB34 GLRX IER5 ALOX15 SLC25A3 DLX5 CLEC12B RXRB ACTR5
STMN1 QTGAL VAMP1 CD2BP2 NCOR1 DOCK10 LAS1L ANKMY2 USP48 KLHL24 PPP1R9B NARF RNF19B HCAR3 WBP2 PGLYRP1 AASDH TRAF3IP3 ACOT9 EIF2B3 DNAJC5B SLFN11 ST3GAL4 CCNA2 PRAM1
SMARCA2 YEATS2 PIAS2 ATP5F1EP2 CBX5 ERICH4 FOXN3 ABCG1 COXFA4 RPL7L1 TMEM63B TRPS1 PFKM RBCK1 BTBD9 MPO ACTA1 MCM3 ACSL3 HLX TAF7L ATG16L1 EIF1B UBE2K POLR2J3
ULBP2 RAB40AL NOL12 WDR62 TICRR ALKBH1 TRMT13 SLCO3A1 C1orf174 NUP153 SOWAHD DNAJC21 IRF3 CCR6 H2BC7 HMBOX1 HMG20A CCNDBP1 PLIN3 WDR81 TEKT5 CDC25B HNRNPAB EXOC5 BCAP29
HDAC9 CWC22 FAM241A RNF169 OSGEPL1 STK38 MRPL42 ORC1 SLC35E3 PPP6C STIMATE-MUSTN1 INTS7 NOL8 GYS1 MMGT1 AGAP6 DRG2 EXOSC2 MED14 LTB4R VRK3 RALA NUCKS1 SYT2 MTMR8
LRRC3B ZNF184 SUGP2 ZBTB44 ZNF174 MIR3654 KPNA4 WDR64 HIGD1A FAR2 POLR2E ZNF770 KIF7 UBE2T FAM228B VAPA LTV1 OSGIN2 NDUFB8 HOXA1 KXD1 MED30 SUCNR1 PRKCE ST8SIA4
C10orf88 XG FAM229A CYLD PAK1IP1 TCF4 ATP2A1 YIF1B ISY1 FBXL12 IKBKB MT3 NDUFB3 BRD10 TBXA2R NDST3 PNOC KYAT1 NECAB1 KIF4B MORF4L2 CCDC12 PRR11 EIF4ENIF1 PRKCI
TSPAN5 ATP5MGL BTN3A2 CPS1 ITPKB BAZ1B PSAP PCGF5 GSK3B VPS36 HIGD2A ZNF267 ATAD1 UBQLN1 ATF7IP SLC30A3 QTMAN DOK2 PPIL1 LRRC20 GPR137 MSL2 CPNE2 BABAM2 PCGF6
LARS2 FABP6 BPTF DPP9 RBMX MEGF9 RMND5A SREK1IP1 TMC1 ATMIN CFAP206 ID3 SGTB POLR2F RSPH10B ZNF227 STOM ARMC2 CYP8B1 PRR33 FXR2 MCM2 TAF9B ATP5PD SH3KBP1
COPA POGZ SLC38A6 YBX1 C2 IKBKG ARPC2 GPALPP1 ALK GPS2 JMJD1C WARS1 CCP110 TNF ARAP3 CNOT1 ATP5MG TYW1 CALM3 CLPTM1 REPS1 ATXN1 RANBP9 KLHL7 STING1
MRPL58 AGK FAH ACIN1 PHKG1 STRN3 PCNX4 SP140 DAPP1 TTI2 QRICH1 NNT GLIS1 HLA-B NAPA HLA-C PTCD2 IL31RA CHMP1A ARL4D CD274 ATP5MF DYSF OSTM1 NR2C1
CHML ZNF106 SLC45A3 RUFY1 HMGN3 JKAMP NDUFB1 UBFD1 KCTD10 PNMT HRH4 DCAF12 SIGLEC1 ZNF138 COA4 SMIM43 MIGA2 FBXO9 ILKAP GPBP1L1 HDAC3 RNF20 SLAIN2 CABLES2 HSPBAP1
CWF19L2 HLA-DMB HSPH1 ATP2B4 GNB4 DDX60L ACTR10 DMAP1 CCNY NUTF2 TIMM17B LIN54 DIS3L2 DNAJB1 BLOC1S4 ZNF799 TBC1D10C RAE1 TRIM21 ELP3 HOMER3 AKAP8 CBR3 DNPEP SLC19A1
HSF2BP RIGI BANP GIGYF2 SYAP1 TAF12 SAMTOR PROCA1 KIAA0232 AIP RTN4 RAB1B HERC1 NICN1 NUB1 U2AF1 PSMB8 ARV1 DDIAS SMC1A TOMM5 DMAC2 TMEM237 PEDS1 MYCBP2
HMGXB4 TCERG1 NEK9 CEP350 METTL21A RRAGA PRKAR1A M6PR BRD7 RIOK3 MCPH1 KTN1 CENPO PDLIM7 TNFRSF9 CYTH4 MAP1S CSGALNACT2 ZNF141 COPG2 FGF20 LYPD3 HNRNPC SRP19 DIAPH2
CCNF RTCB DHX58 CYP2A6 GRPEL1 ST20 STAT5B CRYM NRGN CHRAC1 XRCC5 DIABLO UBTF CENPF LMBR1L NCAPH POLR2J2 E2F6 SYNCRIP VTI1B RCOR3 ABCC5 GEMIN6 LRR1 GLA
DCST1 MMS19 EMILIN2 PDCD7 TXNDC2 ELMOD1 DCLRE1C ZNF419 WASHC2C ZSCAN9 HADHB MBD4 STARD9 RBM27 TMCC1 ACSM5 MAK16 CARF MED12L MAL ETS1 RRM2B GOLIM4 SHROOM4 GLI1
ITM2A HERC4 EIPR1 CD226 MTF2 PI4KA GABPA NVL PTPN4 MIEF1 SLC39A3 FXR1 TBCE CHMP6 PRCD APOL6 DGKD MAN2C1 MTG2 NDC80 TYW3 POC1A BCOR RRP36 FAM110B
CSAD ZSCAN30 ADORA2A TMX4 CARD8 DDX23 SENP6 SLC25A29 SNN NAE1 PIGA AFG2B MRPS28 CFLAR EIF3I MEAF6 MYL12B AK2 TXLNB RUVBL1 ARSG CHCHD3 CD5 SKP2 HEATR6
KCNJ12 C11ORF48 PNN GBE1 IL23A AP1S2 ZDHHC7 CHAF1A SBDS BTN2A2 POGLUT2 ZNF207 GDPD3 FSCN1 COQ5 KIAA0930 RRN3 CPNE5 RCN2 VPS45 ACTR8 PML AAGAB GBF1 N4BP1
EXOSC10 CNTLN XPO7 CUL4A CBLN2 UROS CLSPN DDX6 TTC4 ERMP1 IRF4 ALKBH5 OTUD5 PRR29 HNRNPU ZNF84 MED24 UBA6 METTL15 PDE6D NCOA1 SSH1 ELAVL1 RAB28 THSD1
CETN3 DDX47 RPS6KA5 B4GALT5 GAL3ST4 LGALS9B PLXNC1 AEBP2 EZH1 PPP6R1 ZNF451 GGNBP2 SAMD14 CAPN14 NOD2 CDCA8 SCAF8 ST6GAL2 ZNF346 BST2 SCPEP1 PRNP NHLRC3 VAV1 GFOD1
SMARCB1 CCDC17 RBP7 NRXN2 GSTO1 ARHGAP26 PPP1CC PHACTR2 SUMO2 TSG101 OTUB1 CEP78 COP1 GET3 GINS3 GATD3 TP53RK KCNE5 ICOS APOBEC3G MED13 TMIGD2 MIS18A ABRAXAS1 DSN1
SYNJ1 PJA2 TMEM50A CD79B C21orf140 POC1B IL27RA VOPP1 GNAI2 PFN1 NIP7 RRP7A HTR3A PLD2 ZNF350 ATXN7L1 TFAP2A NCOA2 SPART ALG6 CBFB RING1 VSIG8 VIRMA LDB1
NIPSNAP3A ZNF789 TIPE2 POLE4 DDIT4L KCNAB2 NAA38 MCM8 NUP42 RASGEF1B GNS TRIM16 ACTMAP SNU13 RFC2 NDUFB2 STARD3 NXPE3 SMIM12 TAF13 KDM1A PRPF18 TBC1D23 IPO7 MED19
CDK11B ATP5F1A RASL11A TROAP TNRC6B DLEC1 NPIPB6 ACBD3 STAB2 GBP1 UPB1 ADAM17 KLRB1 ZNF713 CNTROB ATIC MTMR1 TRAK1 ZNF225 SLC16A4 NOC3L CASP1 MRPS18A IQGAP3 ARL10
MIX23 TMC3 CHMP4B TIFAB TMEM39B TMEM69 SMYD5 ASCC2 TFAM PNRC2 HMGN4 SMARCC2 ZNF274 ZDHHC6 TMA16 ASH1L ROCK2 GPX1 HTR2A LRIT3 TMLHE KIAA1143 FOXD1 FRYL EMP3
SESN3 LYPLA1 RNF34 PPARGC1B FBXO30 ARL8A TAF5 CD40LG PHF14 SIPA1L2 GEMIN7 ZNF7 RELCH ZNF26 ATP8B4 RPGRIP1 VEZF1 THOC2 TPCN2 HSDL1 CYP26B1 DOCK11 MTA2 C8orf58 USP47
PABIR3 GINS1 GABRD DDIT3 MRFAP1L1 TAOK1 VSIG10L PHB2 NPIPB8 C12orf43 DDAH2 ZFX KIF14 KIAA0586 IFI44 CSTB GIPC3 OST4 PPP4R2 DCTN6 CAMKK2 INPP5A ZNF292 ACSBG1 ZNF609
ENGASE YPEL5 ADAT1 PRSS53 PAX5 NFRKB RSAD2 CKS1B PRDM2 POLR2C FGF13 TRIM39 ACTR2 HLA-F PRRC2C NMT2 ADAM11 NUFIP2 KANSL2 TET2 RPF1 TRMT2B ACVR2A PIGW EXOC2
MCOLN1 CTSA YOD1 CNOT11 PRMT1 PI4KB DUSP28 TRIB2 TERF1 NUGGC HAT1 ZSWIM8 WNT5B FIBP PSMD8 RNMT GABPB1 SLC4A7 SP3 ORMDL1 DRAM1 PPME1 KLHL8 IFIT2 BAG4
IST1 OIP5 RCN1 HIKESHI PRKACA SGMS1 DNAJC17 NOL9 GAPVD1 TMEM9B TASL C2orf68 GPD2 ASIC3 ZNF497 PDE6C MSC DEGS1 PRKCB SLC25A51 DNAJC2 ADH5 RCBTB2 CDX1 CORO1C
INTS13 METTL14 ZNF649 UBE2I PRAF2 APAF1 PEX3 TATDN3 LUC7L3 PRKAR1B DHX9 MARCO DICER1 SIRAL2 ELANE RMC1 NCKAP1L BMPER MCM4 LY6G5B AMPD3 C11orf21 FYRD1 DYRK1B CEP44
COX15 GTF2A1 LEPROTL1 WIPF1 SOCS5 ZNF146 HRK KIF2C PPIG YY1 RICTOR KLHDC8B PURB GPN2 MSH3 STRAP HTR2B C1GALT1 GNA13 VPS52 CCDC146 PKNOX1 CUEDC2 ZNF226 COMMD1
TFIP11 STAG1 GTF2H2C CFAP20 RFC3 PRR34 KLRC4-KLRK1 ST6GAL1 YTHDC1 USP32 ZNF639 RAD9B POLR3B PUS10 FAM217B AK4 TMEM161B INTS6L MIER1 SPOP PTGS1 KIF5B MTFR2 SMYD2 H3-5
NDUFV1 PSME2 NUF2 WDCP EWSR1 ZMYM5 CEP85 DNAJC9 CTNNB1 TFCP2 GRM3 PARP11 CARD19 SWSAP1 TAF1B ZNF354C TTF2 CDC37 RHOH ARHGAP20 TUBB BGLAP BMP6 AFG2A ZNF546
DACT1 NFU1 ITGAE ZNF254 CCNH MRPS22 RBM14 BNIP3L ZDHHC5 GSTK1 DHX8 HSPE1 SNX1 ELOVL5 VPS26C TRMO SLC71A3P P2RX7 SDF2 GOPC CYRIA PNRC1 PSRC1 GPR75-ASB3 UBP1
ATP5MJ ZBTB6 CYP4F22 TRAPPC6B C3orf38 PRKRIP1 ZNF585A MTCH2 PPP6R2 HNRNPDL RBM6 MATR3 CGGBP1 UBAC1 PAXIP1 DNAJA4 CDK15 FMR1 RBM43 ZNF41 ARHGEF2 CD200R1 APOL4 UBL7 NFAT5
CLTCL1 TRAFD1 ZHX1 TRIM22 RAB3GAP2 DHDDS NRP2 COMMD4 TAPBPL FOXJ2 BBIP1 EBNA1BP2 GOLGA7 MARF1 C21orf91 TRNAU1AP DPF2 ZNF512 CDC6 GZMH MTHFSD ECD DLG1 CCDC59 PLCD1
NPEPPS ERI1 KDM3B ZNF682 MED27 MMP11 RABIF MOB1A CALR ARL11 CCDC7 USP19 RAB2B TIE1 FAM32A IDH3G STX6 SMG5 COX11 ZC3H15 CHMP2B ALKBH4 ACTL6A IARS2 TYW2
PPP1R3B BAP1 S100A6 ASB7 DTNBP1 POLR2G GTPBP8 NSUN4 SPTAN1 CTDNEP1 KIF20B DDX18 CPSF6 CWF19L1 VPS13C METAP1 MLLT3 PIGX BTLA MITD1 CS ZNF567 ZFP90 FAM110A KPNB1
MUS81 UBE2L6 CDKN2D DDX24 OAS1 ARPC4 KLC4 RAB5A PITX1 ABHD13 SCYL2 CASC3 PTBP2 CDC40 TAPBP RPP14 TMEM94 VPS72 NECAP2 DIPK1A NMNAT1 SUGT1 NEMP1 TDRD7 KLC1
DIS3 PHF11 GIN1 TSC1 TRIM69 CNOT8 CHEK2 CSNK2A3 PKM ALDH9A1 NPR2 SENP5 SOS2 SP2 MLH3 CRYBB2 CDCA2 PGAM1 TAF6 MAGOHB HACD4 GSK3A PAFAH1B2 ZNF234 ALG13
SH3BP5L UQCC1 TMEM31 TPTE2 NSUN3 H3C4 ZSWIM1 ST7-OT4 ZNF724 GGPS1 ZNF654 FAM53B PPP1R3D BLTP2 SPART-AS1 ANKRD52 OR1L8 TIMM22 SPOPL MYL11 SS18L2 CCL26 CPNE6 GNL3L DGUOK
ARID4A TCP11 CNST FOXJ3 SENP8 TBC1D10B PPIA FBXO7 GARIN2 HCFC1 TOPORS DNAJB14 CD47 MRPS14 PDZD9 PUM2 P2RY4 FSCN3 ZNF91 NBR1 SNX15 SHE MTNAP1 MR1 ATOX1
IGF2R USP8 NDUFAF1 ZNF326 PANK3 PDCD10 LRRCC1 MCRS1 CHRNA10 ZNF484 ATP6AP2 YLPM1 MED11 SEC24B NPPC CREBRF BUD31 SNAPC3 MACF1 ARL4A ZNF507 TXNL4B RDM1 NPAT DEFB124
SMARCAD1 TBCEL LRP8 TGOLN2 VKORC1L1 MKLN1 TLR6 HNRNPUL1 EMC7 NAPG CPNE3 CDK16 TOMM70 GDNF OR2C1 BIRC7 PSEN1 FAM168B HSPE1-MOB4 TAF2 BDP1 IGSF6 DNAJC14 CREG1 EOLA2
TMEM203 EDNRA TMEM138 BCAR3 ZNF747 MTFR1L CCDC97 GNB1 RNF26 TBPL1 HIPK3 ASTE1 NDUFA8 MASP1 CAMK2D GYPE ALDOA ERCC8 TSLIG3A DCHS2 PIGS PPIL4 PSMA8 ALOX12B GFOD2
ARF3 TRIM26 MEA1 RBBP5 ZNF12 GIMAP8 SCML2 LYST MMADHC SLX4 CISD1 AMZ1 KHDRBS1 SMIM17 NCR1 TRAPPC2 VPS4B ZNF33A FAM168A SLC15A3 GTF2B FBXO33 OTOF RLIM CCT8
DDHD2 EXOC3 TCF7L1 SCP2 MED20 SUPT16H RAB5B DCLRE1B SS18 SCAF4 KCTD21 S100A4 NFE2L1 KLHL12 ZNF248 FSAF1 MYL12A IFFO1 LTN1 SAMD9L WASHC4 SLC35A1 KDM2B FBXW10 TASOR
C9orf85 USP33 ROBO1 L3MBTL1 RPA3 RAB5C ZNF766 JPT1 RBM12B ENO1 TBCCD1 WDR37 OGG1 TOR1A ACVR1 MAGOH GRK2 RFXANK LZTFL1 CACYBP TMEM60 TMEM167B ACAT2 FLOT1 LATS1
GIMAP4 ATXN3 TENM1 CFAP92 KCNMB4 MTMR11 MBD1 KHDC4 CCR5 RYR1 ADAR LINC01600 APTX LCORL TAX1BP1 AQR UFM1 ZNF341 ACTR1A ZNF30 ACAP2 ACTB NPIPA2 NID2 NRF1
BTBD10 HADHA GDE1 TRAF1 LANCL1 NOP9 NDUFS1 CIPC TTF1 CEBPZ ASCC3 AAR2 CCDC116 KAT5 NDUFA7 RIC1 KPNA1 ZEB1 OSTF1 CAPNS1 TRIM13 PGM2 MYOZ3 SNX2 FASTKD1
SLC5A6 RLF SGO2 USP21 SPTLC2 SNX11 EMC2 FIG4 MYO9B RNPS1 CSK TMUB2 SCML1 FN3KRP MAN1C1 BAZ2B ZBED5 CAPNS2 CAP1 BLOC1S3 EPS15L1 GPATCH11 MBIP P2RY10 PRPSAP1
EFNB1 KLF12 H2AB2 NMI B2M DCTN1 ATP8B3 RPE ZNF230 HESX1 IGIP USB1 MRE11 GLIPR2 USP22 SHLD1 DPY19L1 SLC22A13 APMAP GEMIN5 RPTOR DENND4B COMMD9 WDR36 ZNF232
ZZZ3 SF3B2 CYB5B NEK1 CPVL CSNK1G3 ESPL1 PAICS ZNF587B SDCBP COG8 PLAAT2 LHX6 TNIP3 ZNF552 CREB1 SOCS4 PEX11B MYO1F RNF170 HOXA10 MTHFR SCLT1 RIF1 TIMMDC1
SACM1L OXCT1 YY2 GCFC2 FBXO48 CFL1 AUTS2 ZFP64 RNASE3 GCNA RRP8 EFNB2 LTC4S SF3B4 NSDHL KDM4D RASGRF2 MFNG DPM1 TSC22D1 EARS2 ZNF197 PPP1R21 G2E3 ZNRF1
PIK3CG CAPRIN2 DYNC1LI1 RAMP2 INCA1 ITPR1 ITCH WRAP53 ZFP1 FCRL2 PPWD1 CEP89 KCTD2 INKA2 UBE2Z ADCY3 EHMT1 DDX56 SCRN3 PAPOLA FRS2 IFNAR2 ANKRD40 NEK7 SCFD2
UBXN1 TPP1 TBP PHKG2 WBP1L SHMT1 TMOD3 NCAPG CDK12 ABI1 CISD2 OGFOD1 PANK2 MRPL30 SPATA22 IFNGR1 CASP16P CHUK KIFBP TRAPPC10 RGS12 ACOT1 EPHA4 RTKN2 RBM26
WDR47 RAB8B NFE2L2 TMEM127 MOSMO RITA1 TRAF6 NIPBL NKPD1 ZFP37 USP37 CASP2 YY1AP1 ZNF107 GGA1 PTMS SHISA5 NDEL1 ARPC5L MOAP1 SENP7 MKRN1 TMX2 CCL24 GRAPL
TTC27 MYL6B MYSM1 ARFGAP2 RP2 CST6 FAM133B MCUB MYL5 CYP2U1 ANAPC1 SLC22A16 KIR2DL3 NT5E CPNE8 TCL1A PDZD11 SASH3 RAB1A ASIC4 IL33 SMG9 BAG1 KCNK12 CCDC89
ZMYM6 ZNF565 TSLIG1 MCM10 IDE RRP9 FIRRM RAB10 INPPL1 FBXW2 PCDH12 DDX17 PGBD1 BRD9 ZNF410 LAMTOR3 TAMALIN VSTM4 BOLA2B ZNF70 NPIPA3 TGFBI ZNF672 CD3G TAFAZZIN
WDR55 ANGPTL2 ATP1A4 WSB1 PRKAG2 SERTAD3 NUDT13 RUVBL2 ME1 AGO1 CCNI GIMAP6 KIAA1586 ARL17B ADAM10 FARS2 NEU3 PRPSAP2 TAP1 SMAD9 ZNF200 METTL3 MAP3K2 EXOC3L4 ABCF3
OPA3 DCAF17 KIF16B TANGO2 VPS4A LIN37 TRIM52 ZKSCAN2 PRPF40A IFNGR2 CEP57L1 TULP2 MOSPD2 RUNX2 SLC51B IFT25 P4HA1 ZBTB37 YWHAZ AK3 ALG11 RNF146 ZBED1 CYRIB MAU2
CYBC1 CKLF RBM45 ZNF385B SFPQ NUS1 CLDN11 SLC44A2 PDCD6 PELP1 CXCL10 HES5 SERINC3 INTS11 FLT4 SIN3A METTL9 NRN1 PRCP RBMS3 CEP43 FAM30A PRUNE1 LRRC34 ZDHHC17
FH ASB2 ANGPTL5 NBN LIMS3 ZNHIT1 AIF1 COX4I1 ZNF24 ECHDC1 FAM111A ERCC3 HPSE2 TNFSF10 MTERF3 YAE1 KAT14 PYGM HEXA AAAS TBCC ABHD4 INTS14 FAM161B UBR3
DAZAP2 PLEKHA2 UBE4B SAT1 VCPIP1 IRF9 MAPK1IP1L CLIP1 CERS5 NAT10 PPP1R3E ZNF726 MARCKSL1 CBFA2T2 SUFU BCL7C KIF20A PBX4 EIF4A3 NDUFAB1 SLC10A7 BPNT1 PPP1R15A ZNF625-ZNF20 HACE1
MUM1 KNOP1 SIGLEC12 ICE1 ABHD6 PABIR2 GON4L PRMT7 FAM20A AFAP1L1 SIMC1 VSIR SOX17 EPHX4 TMEM255A UBLCP1 DENND3 WDR48 PITPNA EVI2B DIP2A FAM219B HILPDA TERF2IP PRR5L
BACH1 ZNF266 TOR1B GTF2E1 CAPN7 KLHDC1 FOLR2 C5orf15 IL10 GTPBP1 LBX2 YIPF1 KLRG1 EML3 HOPX DCTN5 NAAA CATSPERE TRA2A PCNA SLC22A3 ATP13A3 CYTH3 PARPBP HMMR
SETD3 GABBR1 SRPK2 CH25H GCC1 TCEAL7 PDCL CDK17 GXYLT1 TIGAR PTCH2 ZNF397 U2AF1L4 EP400 CCDC102B IKZF4 FCHO2 MPP4 CUL4B DYRK4 ANAPC13 ROBO3 ROCK1 EAF2 MAP2K4
ATP7A FAF2 NAGA ZNF329 PDCD6IP SECISBP2L CRCP ERCC6L2 ZNF511 PDE1B CHEK1 KIF15 ZNF589 RANBP3 KCTD12 XRCC4 EMILIN3 GNPAT VPS35 MRPL32 CENPE CHMP4A C1QTNF9 CD70 GM2A
IGFBP5 ZFYVE21 EIF6 LRRTM1 VPS11 GUCA1B NPFFR2 INVS PIBF1 CPSF3 RRAGC EP300 LYSMD1 PTPN1 SIRAL1 BORA HGFAC ZNF223 SHQ1 POP1 ZNF671 SLC16A6 MINDY2 CAPN10 RAB11A
HAUS3 GPR137C MRPS9 MASTL C4A CHST2 PLEKHB2 ZMYM3 ARHGEF9 BIN2 RESF1 URGCP SPIN2B SUZ12 ERCC6 C3orf70 NUDT16L1 CFAP53 SH2B1 BIN3 CHIC2 METTL6 TMEM186 RNASEL PLEK
CMTR1 CCS ABR LARP4B SRGAP2 PKIG THAP8 IMP3 CELF2 ZNF462 CRKL RINT1 TOPBP1 SMC3 HEMK2 KAT6A DCTPP1 PIK3R6 TRIM41 RAB22A ZNF121 USP6NL PRMT9 CYP20A1 DNAJA3
TBC1D20 RBM7 PTAR1 UBXN2B MTMR9 SPRYD7 KDM4A CLIP4 MBD5 EID2B GLTP C14orf93 STAB1 RAB5IF SLK KPTN TTLL3 LOC399716 ELK4 CDK3 TM4SF19 EIF2AK4 KIF23 P2RY14 DNAJC15
TXN RPRD2 PABIR1 NELL1 QKI RNASEK NLGN3 ARPC5 CCDC66 CLCN5 VAPB TIRAP NRIP2 CRTC2 CLEC4A SF3B3 ZNF417 RAB3A REV3L ANAPC10 TMEM167A NXPE2 GMFB CKAP2L HMGXB3
IVNS1ABP BAG5 ETFRF1 ZNF487 CRIP1 POLK BRIX1 DNMT3A CCDC71 LAMTOR4 ODF2 SNX17 TIAM2 TBC1D3H TANGO6 MAGEE2 UQCRFS1 BRCA1 ITGB7 VPS39 EEIG2 INTS9 FAM171A2 GALNT1 MRPL45
ANKRD13A EMC4 ZNF333 TFE3 GNG2 TPGS2 RBM39 SLC26A10P RAP1B NEIL3 MAP3K3 PPT1 ATAD5 CACNA2D1 TRA2B DNA2 CHST13 AKNAD1 ACTR3 NNAT NUP93 PTTG1IP SNTB2 FXYD5 MBOAT2
SNCA HIF1A AKR1C4 DNAH3 ANAPC4 SLC25A32 KLHDC10 PEF1 PRR14L TUBA1B PDE7B SRSF10 HCFC2 GLRX2 CD52 RGS6 TRIM3 ALG10 TMEM154 C17orf75 ZMYM1 EPB41L2 P2RY13 PDS5A FBXL7
APRG1 WWP1 KIF11 KRIT1 RALY ASAP1 BRF2 METTL17 CCSAP MOSPD1 RAP2B S100A13 MYLIP ELMOD2 CLN5 HORMAD1 ZNF709 BTAF1 PICALM PRP4K C4B RTCA STRIP1 CRHR2 PTPN9
OSBPL3 CABLES1 TSC2 HSD17B4 WDFY1 GNG5 PARP14 ARL17A SMC2 SPAG5 SHFL FANCB ZNF558 ARPC3 TNFAIP2 DDX60 LEPR IL20RB FBXL22 GTSE1 PRXL2B CLP1 ARHGAP4 INTS10 LRRC39
NR1I3 TBC1D13 ELAVL2 NUDT17 SCHIP1 TNKS SFT2D2 MIER3 PCF11 PIK3CA TMEM234 SFSWAP SS18L1 DDX5 PPIP5K1 RAD18 SOX15 ZNF212 COL7A1 APLN ASPA SH2D3C ZBED2 DHRS1 SLC7A6
ST8SIA1 ZKSCAN3 FAM8A1 ZKSCAN8 DSCC1 BRD3 YWHAE CCR2 NHLRC2 MTMR3 IBTK SHLD2 OVCA2 PTP4A2 DYNLT3 OR7D2 RCC1L CELF6 YJU2B PRPF38A EFCAB14 HS1BP3 ZNF547 IMPACT FRMD4B
RPAP2 LIMS2 RABGEF1 DEFA1 ASPM TSHZ1 CHTOP PRAME PCOLCE2 OSBPL8 SAMD3 RNASEH2A NCAPD2 NUBP1 MED31 HINFP RARA SNX13 UTP23 PRAP1 PET100 CARM1 TMEM260 RUMY1 DYNC1I2
CYP27A1 STS P2RY6 SLC30A5 SRSF7 SMARCD1 OXA1L GSKIP TRMT6 ANXA6 SEMA4D N4BP3 EIF2S1 NRAS LYSET ZC3HAV1 TRNT1 LTBP1 ARHGEF1 CBL C17orf58 EFCAB7 ARMC10 TNFRSF1A ZFP62
FAM151B TTK CBR1 CPNE1 BZW1 MRPL11 FAM156B MAP7D1 PDS5B RSPH9 ZNF527 CD38 PREB EIF2B2 SHOC2 MYCT1 TPD52L2 NXF1 NAA25 IFIT3 FARSB PKN2 ZSCAN25 CAPZA1 IRAG1
POC5 TGS1 UBR2 PAAF1 CYSLTR1 PEAK1 GABRR2 BMP2K NFYC TMEM248 EEF1AKMT1 IPO13 PNPO CLIC2 IFI35 PSMD5 SMN1 PLCD4 SIM2 CCL22 AMER1 CD48 SMC4 BICD1 ZNF516
NLRP1 MED12 PCYOX1 KIF4A NPIPA8 CNR2 SYNC HK2 SGCB TRMT44 ISCA2 BCL7B PEX12 SIRPB1 GPSM3 HDAC7 MRPL21 TUBGCP2 ARHGAP30 PLA2R1 ZNF25 ADAMTS7 FGF11 USP30 EMB
INPP4B PTPN23 KCTD6 TRAK2 BLOC1S2 MRPL10 MED8 TCP11L1 TDP2 ZNF136 TMEM253 ZNF777 PUDP GRHPR PDE2A GPR137B SIRT1 ANOS1 TRIM38 MFSD1 TLK1 KLHDC7B LYRM4 PRRG1 RYBP
CRELD1 CEP250 QNG1 TCF12 MTAP LCK PALLD TP53BP1 PDIA3 RBAK DAGLB ZNF221 RRAGB HERC2 ARHGAP35 GJC2 FAM185A ESCO1 NR1D2 BRAF CHD6 HHIPL1 GPR174 EEFSEC LPCAT1
NUBPL DCAF13 ZNF587 FAM221B EFCAB11 CD83 CLTA ZNF280C ID2 CHODL PPP3CB PLEKHG2 RPL39L HSPB2 LIPA MRGBP UBE2J2 SNAPC5 BCS1L RANBP10 ARRDC3 PUM1 WIPI2 BICRAL BUD23
RAPGEF6 INPP5B LIPT1 ANKRD49 C18orf32 GLB1L FAT4 TUFM ADAP2 AGPAT5 CD33 GOT2 TVP23C TBC1D14 MTF1 ABHD12B STRADB ACO2 PGF RSBN1L TRIM33 GPR141 LOXL3 CCNT1 PRELID3B
TMEM184C TAOK2 MCM3AP SF3B1 PANX1 SEC23IP ILF3 POMGNT1 CALHM5 ST13 ENDOU HLA-DOA NEK3 PRRT4 TIGD4 TDG ACBD6 KLLN FARSA CD55 NFYA ADO C22orf39 GANAB DNHD1
PARD6G C10orf55 PKN3 PRRG3 ZCCHC24 DOP1B KRT16 GART FAM120A EMC3 PPP1R18 MROH6 ATP6V1F TRDMT1 APH1A R3HCC1L EOMES RPRM MTX1 SLC5A3 GTF2H5 IRAK2 MTX3 GPATCH2L FZD10
KIF18A MGST3 CORO1A ADM5 CAD ULK4 DDX20 STK4 LEF1 LRRC3 DPYSL2 TMEM123 MAPKAP1 GATA3 PGGT1B KREMEN1 CACNB3 COPG1 RSRC1 RAD51AP1 NDC1 ZFAND4 CNOT6 PSPN NHS
